GO term: NAD DNA ADP-ribosyltransferase activity
Species: Homo sapiens
Database: Gene Ontology annotations
Description: Catalysis of the transfer of the ADP-ribose group of NAD+ to a residue in double-stranded DNA.
Identifier: GO:0140294
Parent terms: is a pentosyltransferase activity
Aspect: molecular function
Evidence codes: IDA direct assay; IEA electronic annotation

Genes annotated directly (3):
- PARP2 (poly(ADP-ribose) polymerase 2): enables, IDA PMID:27471034; IEA
- PARP3 (poly(ADP-ribose) polymerase family member 3): enables, IDA PMID:29361132; IEA
- PARP1 (poly(ADP-ribose) polymerase 1): enables, IDA PMID:27471034; IEA
